Transcription factor: ZNF521 (zinc finger protein 521)
Species: Homo sapiens
Database: ChEA3 tissue library, circulatory
Content: genes co-expressed with the factor in samples of this tissue

Co-expressed genes (300):
CAVIN2, SHE, CLEC14A, PRICKLE1, ARRB1, PRKCH, ERG, EPHB4, F11R, CALCRL, NHSL2, TMCC3, TIE1, SHROOM4, FGD5, KLHL4, PRCP, FAM78A, MMRN2, CEP68, NXN, FRMD4B, SHROOM2, BMX, MYRIP,
FAM124B, THSD1, JCAD, NYNRIN, FLT4, PIK3C2B, BMP6, PTPRB, PECAM1, PURG, ARHGAP31, TSPAN18, MID2, NRG3, KLHL13, CCNJ, PROCR, THSD7A, TAL1, HIP1, PPP1R16B, MTUS1, TRAF7, ADGRG6, SPTLC2,
HHEX, ALDH1A2, RGS3, EFNB2, BMP4, MYO5C, FAM43A, EMCN, EXOC6, BCR, CHST15, SPNS2, WWTR1, ZNF792, ADCY4, AR, MANSC1, KIF26A, TEK, KIAA1671, ZNF496, HOXA11, RAB3D, HIP1R, FLI1,
CASP10, TCN2, MAP3K3, TAMALIN, VWF, LRIG3, TNFRSF11A, LDB2, MDFI, SNCAIP, FOXO1, ZSCAN16, ZNF608, PALMD, GPR146, SOX4, MECOM, MMP28, MAML3, CCDC88C, LPCAT2, PRXL2A, CDH5, PPP1R3B, WWC3,
GIMAP1, CTBP2, NPR1, RGS12, HAPLN3, ST6GAL1, RALGAPA2, PTPRE, GFOD2, BFSP1, RTL10, HTR1B, TAOK2, C17orf58, ELK3, HOXA9, LIMS1, GDPD5, ECSCR, ART4, ST6GALNAC3, TIPE1, ZMYND8, INPP5D, HOXD3,
ZFTA, CYYR1, WSCD1, HOXA10, TLE2, TFPI, NOS3, DCHS1, SEMA6C, CD109, DIPK1B, MAP3K11, VWFP1, MEX3A, ADAMTS18, ZNF711, IPO11, SMAD1, DAPK1, CNTNAP3, BEND7, RHOBTB1, MED12, MMRN1, TRIM5,
CGNL1, PLD1, BLMH, PLSCR4, RAB15, ARAP3, LRRC70, GIMAP8, CTTNBP2NL, SNRK, FNBP1L, EFCC1, FAM174B, GIPC2, ACE, CTNND1, ATXN7L3B, TBX1, CDC42BPA, NOA1, RNASE1, KDM3B, ARVCF, YPEL1, DGLUCY,
CYRIA, DAB2IP, HOXA6, SIPA1, RGL2, SNCA, MTMR12, HOXD8, C1orf226, GDF3, SH2B3, DOCK9, GTF2I, TGFBRAP1, TEAD2, S1PR1, TLE1, PLCG1, LATS2, EDN1, PPM1F, TXNDC5, RHOB, CHD4, FAT4,
CD93, RHOJ, RBM15B, NOD1, HOXA2, MOV10L1, BACE2, SETDB1, ELMO1, GIMAP2, GIMAP6, TGM2, MAPRE2, MARCKSL1, NCOA4, ITPR2, DOCK4, BCL6B, NINL, SOX18, C1QTNF5, CCDC121, LTA4H, ZCCHC3, DEAF1,
NNAT, THEM6, TSPAN6, ACVRL1, HOXA5, HOXD4, PBX2, PARVB, CCM2L, TP53INP1, ELAPOR2, CPT1A, EIF3L, ALDH1A1, GBGT1, CCNJL, RASIP1, SLC45A3, MAGED2, AC009336.19, HLA-E, IGF2BP1, ATF6, BEX4, CLDN3,
HMG20A, KCTD12, FBLIM1, TM4SF1, FMNL3, EFEMP1, USP51, STX3, DACH1, CAV1, VGLL4, EBF4, ZBTB39, DYSF, GATA3, RAPGEF5, MARCHF8, ZMYM3, BTBD7, CSNK2A2, ARHGAP28, CFI, USP22, CPNE5, PLD2,
USHBP1, CASP6, ANP32A, RP11-506K19.1, SLC44A5, GASK1B, CADPS2, CABLES1, PDE4B, LEPR, GJA4, IL3RA, USP31, EIF3F, PIR, CRACDL, RBMX, LYL1, SRRM3, MFNG, ARHGEF28, PPM1D, RFK, USP48, HERC2P2
